Gene set: MC neuron(WBbt:0003638)
Species: Caenorhabditis elegans
Database: WormEnrichr library Anatomic Associations WormBase 2018
Set type: genes associated with an anatomical structure

Genes (14):
- npr-22 (Neuropeptide receptor 22)
- flp-21 (GLGPRPLRF-amide)
- rig-5 (Ig-like domain-containing protein)
- tyra-2 (Tyramine receptor tyra-2)
- tmc-1 (Transmembrane channel-like protein 1)
- mpz-1 (PDZ domain-containing protein)
- ceh-19 (Homeobox protein ceh-19)
- flp-2 (SPREPIRF-amide)
- inx-3 (Innexin-3)
- ins-10 (INSulin related)
- rig-6 (Contactin rig-6)
- ceh-34 (Homeobox protein ceh-34)
- unc-17 (Vesicular acetylcholine transporter unc-17)
- inx-7 (Innexin;Innexin-7)
